YKG1
Homo sapiens, Harmonizome dataset CCLE Cell Line Gene Mutation Profiles

A immortal human brain-derived cell line cell that has the characteristics: Human cell line derived from glioblastoma. TKG0453(Deposited from Tohoku Univ.). (Cell Line Ontology, CLO_0050640)

Set type: cell line
Association: gene-cell line associations by mutation of gene in cell line
Measurement: gene mutation by hybrid capture sequencing

Genes (93):
ACOXL, ADAM28, ADGRG4, AKAP12, ALPK2, ARNT, ASPH, ATF1, ATRX, BRSK2, CDC42BPA, CDK11B, CEP43, CLTCL1, CNTRL, CYB5R4, CYLD, DACH1, DAPK1, DNAH8, EGF, EIF2B5, EPHA3, EPHA6, ERBB3,
FANCC, FGFR1, FLT4, FMN2, FOXP1, GRIA3, GUCY2C, ILK, ITPR2, KMT2C, KSR1, LATS2, MAML2, MAML3, MAP3K1, MAP3K13, MAP3K14, MAP3K19, MAP3K4, MCM3AP, MGA, MLH1, MLLT3, MYCL, NCAM1,
NCOA3, NEK3, NEXMIF, NF1, NFIA, NLRP3, NOS2, NOTCH4, NPM1, NR1H2, NSD2, PAX3, PDE4DIP, PDGFRA, PDK4, PIK3C2A, PIK3CA, POU5F1B, PRKDC, PTEN, RANBP17, RECQL4, RELA, RGS22, ROR2,
SACS, SCYL2, SEPTIN9, SS18, STK31, SULF1, TBK1, TEC, TMEM123, TMEM200A, TOX3, TP53, TP63, TRPS1, TTBK1, TTN, UBR5, VEGFC
